Organism: Homo sapiens
Source: Human Phenotype Ontology gene annotations

Genes with this phenotype in their diseases (1):
- PHEX (phosphate regulating endopeptidase X-linked): X-linked dominant hypophosphatemic rickets (OMIM:307800); X-linked hypophosphatemia (ORPHA:89936, frequent)

Phenotype: Shortening of the talar neck
Identifier: HP:0008117
Parent terms: is a Abnormal talus morphology
